ribosomal small subunit assembly
Xenopus tropicalis, Gene Ontology annotations

The aggregation, arrangement and bonding together of constituent RNAs and proteins to form the small ribosomal subunit.

Identifier: GO:0000028
Parent terms: is a protein-RNA complex assembly; part of ribosome assembly; part of ribosomal small subunit biogenesis
Child terms with annotated genes: cytosolic small ribosomal subunit assembly (1)
Aspect: biological process
Evidence codes: IBA biological aspect of ancestor; IEA electronic annotation

Genes annotated directly (1):
- rpsa (ribosomal protein SA): acts upstream of or within, IEA | involved in, IBA

Genes annotated directly: involved in, IBA (5):
- rrp7a (ribosomal RNA processing 7 homolog A)
- rps14 (ribosomal protein S14)
- eral1 (Era-like 12S mitochondrial rRNA chaperone 1)
- pwp2 (PWP2, small subunit processome component)
- rps28 (ribosomal protein S28)

Further genes annotated to more specific terms (1):
abt1
